Organism: Homo sapiens
Source: Enrichr library Elsevier Pathway Collection
Set type: genes taking part in a curated pathway
Resource: http://www.transgene.ru/disease-pathways/

Genes (40):
GRHL2 BCL2 TNF SRC ADORA1 CDH23 GJB2 APOE PCDH15 HSPD1 P2RX2 KCNE1 IL6 POLG ATP2B2 CAT PROC SLC6A4 SLC1A3 JAK2 SOD1 ISL1 HES1 MAPK8 PTGER4
CSF3 KCNQ4 CACNA1C PRKG1 VEGFA GDNF STAT3 MMP7 KCNQ1 XIAP BDNF HSPA1A GADD45B NR3C1 NOS2

Gene list: Proteins Involved in Noise-Induced Hearing Loss
